# Susac syndrome

Organism: Homo sapiens
Source: Enrichr library Rare Diseases AutoRIF ARCHS4 Predictions
Set type: genes associated with a disease
Resource: https://amp.pharm.mssm.edu/geneshot/

Genes (200):
A2M, ABCC1, ABCD1, ACIN1, ACP2, ACSM5, ADH6, AGFG2, AGT, AGXT, AHSG, ALB, ALDH4A1, AMBP, ANG, AOX1, AP1B1, APOA5, APOB, APOC1, APOC2, APOC4-APOC2, APOE, APOH, APOM,
ARHGEF10L, ARHGEF11, ASGR1, ASGR2, ATRN, ATXN2L, BCL3, C1QA, C1QB, C1QC, C4A, C4B, C4BPA, C4B_2, C5, C8A, C8B, CD14, CD163, CD68, CERS2, CFB, CFH, CFI, CLCN7,
COL18A1, COL4A2, CP, CPB2, CREG1, CTSD, CTSZ, CXCL3, CYP11A1, CYP17A1, CYP27A1, CYP2D6, DNM2, DOT1L, EPHX1, ETS2, F11, F2, F5, F7, FABP1, FBP1, FCGRT, FGA, FGB,
FGFR4, FGL1, FMO5, FOSL2, FTCD, FURIN, G6PC1, GAA, GAK, GASK1B, GJB1, GLUD1, GLYCTK, GNS, GPR84, GRAMD1A, GRAMD4, GRN, H6PD, HGD, HGFAC, HNF4A, HNMT, HPN, HPR,
ICAM1, IGFBP1, ITGA9, ITIH1, ITIH2, ITIH3, ITIH4, ITPR2, KHNYN, LAMP1, LILRB4, LRP5, LYVE1, MAN2B1, MAPKAPK2, MAT1A, MBL2, MERTK, MGAT1, MINK1, MLXIPL, MMP19, MOGS, MST1, MST1P2,
MYO7A, MYO9B, NECTIN2, NID1, NOMO1, NOP9, NR1H4, NR1I2, NR5A1, NUCB1, OGFR, ORM1, ORM2, P4HB, PAH, PCK2, PCSK6, PFKFB3, PLD1, PLG, PLXND1, POR, PPP6R2, PROC, PRODH2,
PROS1, RAB20, RP11-958N24.1, RRBP1, SCARB1, SDF4, SEC16B, SELENOP, SEMA4G, SERPINA1, SERPINA11, SERPINA5, SERPINA7, SERPIND1, SERPINF2, SIGLEC1, SLC12A4, SLC12A7, SLC17A9, SLC26A1, SLC2A2, SLC38A10, SLC38A3, SLC39A14, SLCO2B1,
SNTB1, SPHK1, SPSB1, SRC, STAB1, STAT5A, SULT2A1, SUPT6H, TAOK2, TBC1D2B, TF, TJP2, TMBIM1, TMEM63B, TMPRSS6, TNIP1, TNS3, UBR4, UGT2B10, VSIG4, VTN, WDR81, XXBAC-BPG116M5.17, ZC3H12A, ZSWIM8
